# ZFP30 (ZFP30 zinc finger protein)

Organism: Homo sapiens
Source: ChEA3 tissue library, heart
Content: genes co-expressed with the factor in samples of this tissue

Co-expressed genes (300):
CEP78, GPR135, DRICH1, ERCC6L, RP11-477G18.1, BAK1P1, IRAK2, RWDD2A, GPATCH3, GPAA1P2, NOXA1, ZNF747, TRIM11, GNRHR2, KANSL1L, SLC39A9, NUP43, AC005154.7, MRRF, POLR2H, RXYLT1, CERS4, CD302, ACAD10, TADA2B,
CSF2RB, NSMCE1, NAE1, HOMER3, PGAP1, SEC23B, RAB40B, ZC3H18, RP11-111M22.2, TBL1X, VEPH1, GAPVD1, FCN3, PPP1R15B, C2CD3, RRAGC, CBX2, CPSF2, POLR1A, MECP2, SELENOS, PRKAG1, HEATR1, TET2, MTCO1P12,
PLEKHG2, NPM1P17, KNTC1, KHNYN, C19orf44, MTRNR2L3, PKNOX1, ZNF611, IL17RA, CFAP68, YLPM1, PSMD4, DVL1, HMGN2, MAGT1, PRPSAP1, ARIH1, IRS4, TYRO3, ADIPOR1, TOP1, ASTN2, VCP, LRRFIP2, LUC7L2,
PIK3C2A, PIGL, GOLGB1, MAST4, ABCC5, ZNF471, VPS13C, AC240274.1, NCOR2, AFDN, MIGA1, AC024560.3, SSX2IP, AHCY, MANF, GNS, GNPTAB, SQSTM1, PRKAR2B, EIF4A1, SMARCC1, RPL19, MTRNR2L6, UGP2, CAPN2,
SORL1, RBM20, ZC3HAV1, STOM, EMP2, ATXN3, ERICH3, CIRBP, TAF1D, NCAM1, CAVIN2, VMP1, NAV1, TAGLN2, SCAND3, NPM1P14, HNRNPUL2-BSCL2, RPS3A, PEG10, TARDBP, WNK1, RPS16, RBMX, PPEF2, THUMPD3P1,
RPL39P26, RP11-432B6.1, AC104058.1, RP11-132J14.3, HINT3, NDUFB4P2, SOD2P1, NUDT19P4, HAUS1P3, RP11-278C7.2, CTD-2560C21.1, ATP5MC3, MTND6P32, RP11-12A20.8, RP11-367O10.1, RP4-714D9.4, RP1-3E10.2, RP11-470B22.1, AC024060.1, TIMM9P1, RP1-134O19.3, RP11-263C24.3, PIGFP2, RP11-172C16.5, RP11-180P8.5,
GCNT1P1, SAMM50P1, CIAO2AP1, AC067940.1, RPL32P35, FAM106DP, ADCY9, RP3-428A13.1, RP11-748L13.7, BEND7P1, RP11-841C19.1, RP11-317B17.3, CCNL1, RP1-261D10.1, AC002542.2, RP11-403E24.1, RP11-205A8.3, AF224669.3, POLR2CP1, TMC5, RPL21P65, LLPHP2, NDUFB8P1, RPS3P1, RP11-51L5.3,
ALDH7A1P2, RP11-491H9.4, CTB-51E13.1, BRWD1P2, AKIRIN1P1, AC016909.2, USP17L24, USP17L25, USP17L26, TMPRSS11F, OR51B6, AC011406.2, MTND1P3, RP11-501M7.1, RP11-272L13.2, WASF1P1, OR6N1, HMGN1P16, RPS3AP42, RPS29P22, MTCO2P19, RP11-65E10.1, RP11-459O16.7, KATNBL1P5, KATNBL1P3,
CTB-179I1.2, OR2A3P, RPL18AP14, RP11-508N12.3, VN1R76P, PWWP2AP1, SUMO2P14, PPIAP10, RP11-487E1.2, RP11-106J23.1, USP9YP13, RP11-641C17.4, TAS2R41, COX6B1P3, RP11-107K17.2, BNIP3P13, AC007312.3, TAS2R8, RPL23AP36, SUPT4H1P1, RP11-146D12.6, RP11-327I22.3, HMGN1P28, RPSAP51, RP11-744O11.2,
RP13-461N9.2, OR6K3, KATNBL1P2, RP11-179D22.1, OR52Y1P, RP11-478B11.2, RP11-384B12.3, CTB-179I1.1, USF1P1, RP1-72E17.2, RPL23AP70, RP11-674I16.2, RP11-351O1.3, MRPS10P2, RP11-1394O16.1, RP11-267N12.2, NDUFB5P2, RP11-203P23.2, RP11-59H1.1, AC002429.4, ACTR3BP4, RBM22P4, RP11-378I6.3, VDAC1P12, RP11-311D14.1,
MRPS10P1, VN1R104P, OR5AK1P, RP11-129G17.2, RAC1P9, OR13C1P, RP11-27M5.1, RP1-66H9.1, TAS2R39, RP11-507D14.4, CWH43, NDUFB4P1, OR13D3P, ATP5MGP6, RP11-180P8.4, RP3-366N23.4, HMGB3P21, OR8B10P, RNF11P2, CTD-2313N18.8, RP11-439E19.6, AC097523.3, MTCO3P17, RP11-299A16.1, OR13G1,
AL355480.1, RP11-93H12.3, AC104389.31, RP11-62C3.8, PRDX3P3, MTND1P24, AC084290.2, CTD-2353N24.1, RP11-673D15.7, NME1P1, OR9A2, RPS29P2, OR4C10P, CYCSP29, KRASP1, GEMIN8P3, CAPSL, KB-1517D11.2, RP11-693N9.1, SAR1AP3, MRPS33P2, AC091813.2, RP11-633G11.1, COX6CP8, AP004290.1
